Compound: AMLODIPINE BESYLATE
Species: Homo sapiens
Database: DGIdb

Targets (15):
- ABCB1 (ATP binding cassette subfamily B member 1): PharmGKB
- AGT (angiotensinogen): PharmGKB
- AR (androgen receptor): DTC
- CACNA1B (calcium voltage-gated channel subunit alpha1 B): TEND
- CACNA1C (calcium voltage-gated channel subunit alpha1 C): blocker; ChEMBL, PharmGKB, TdgClinicalTrial
- CACNA1D (calcium voltage-gated channel subunit alpha1 D): blocker, inhibitor; ChEMBL, GuideToPharmacology, TdgClinicalTrial
- CACNA1F (calcium voltage-gated channel subunit alpha1 F): blocker; ChEMBL
- CACNA1S (calcium voltage-gated channel subunit alpha1 S): blocker; ChEMBL, TdgClinicalTrial
- CACNA2D1 (calcium voltage-gated channel auxiliary subunit alpha2delta 1): TTD, TdgClinicalTrial
- CACNB2 (calcium voltage-gated channel auxiliary subunit beta 2): TdgClinicalTrial
- CACNG1 (calcium voltage-gated channel auxiliary subunit gamma 1): TEND
- NOS1AP (nitric oxide synthase 1 adaptor protein): PharmGKB
- NPPA (natriuretic peptide A): PharmGKB
- P2RX4 (purinergic receptor P2X 4): modulator; GuideToPharmacology
- RYR3 (ryanodine receptor 3): PharmGKB
